Gene set: SW403_LARGE_INTESTINE
Species: Homo sapiens
Database: Harmonizome dataset CCLE Cell Line Proteomics
Description: Colon Adenocarcinoma cell line (Cancer Cell Line Encyclopedia)
Link: https://depmap.org/portal/cell_line/SW403_LARGE_INTESTINE
Set type: cell line
Association: gene-cell line associations by differential expression of genes across cell lines
Measurement: protein expression by mass spectrometry

Genes (354):
EZH2, SLC39A11, EXTL3, BRCA1, FLYWCH1, MIMS2, MPDZ, MPLKIP, ZNF830, SACS, COMMD10, DSN1, GTPBP8, PARD3, UBE2M, GBA1LP, SEPTIN3, SDF2, TTC21B, GOLPH3L, HEXA, HOMER1, UGCG, PALLD, KIAA1143,
ATXN1L, CERS6, NUDT6, MYL6, BTN3A2, EYA3, DCAF5, REXO2, MLPH, LSM14A, CAV1, SRGAP3, RAMAC, CDKN2A, NID1, CNN1, MED15, RPL7L1, POLE4, IL6ST, DENND1A, GMFB, CBX1, POLR2H, SNRPG,
MTA1, LSM14B, GDF1, IDH3B, CCNB2, RNLS, TRIB3, CELSR1, EML4, AGAP1, FTO, PMPCA, CDC26, BLTP1, MRPL14, KANSL1, MUC1, STK17B, BNIP3L, LARP4B, DPF3, BLTP3B, RBM39, ETFA, GPATCH1,
ATIC, CORO7, SMN1, NCALD, ETFB, GTF2I, ALDH6A1, INF2, AFG2B, GRIPAP1, RBCK1, PRPF4, CADPS, SIN3B, TTC17, MED9, SLC12A6, HLA-DRB1, LMCD1, TSR3, NSMCE2, NUDCD2, C7orf25, NACC2, NUCKS1,
EIF4G2, FOXO1, HECTD4, RGS19, ATRIP, LPCAT1, SERBP1, CCDC12, ZNF512, DUSP4, GPRC5C, CYB5R1, PRDX1, DNAJC1, GPC6, RBMXL3, POLR2M, MIDEAS, CZIB, TMEM167B, SNX14, NUMA1, BPNT2, NGDN, NOP16,
SCAF4, PKNOX1, PLS3, ITPK1, CHAF1B, CCNC, BIN1, HCFC2, NUCB1, ZNF282, RRM2B, BRIX1, STMN4, OTUD5, RBFA, PRKRIP1, CERT1, NIF3L1, MAP7D2, MID1IP1, TUBGCP5, NSUN2, PROSER2, USP13, SLC38A12,
PKP3, PLCD3, RPL7A, EIPR1, RANBP6, EHD3, TSC22D4, MYCBP, THSD4, IDUA, ACTL6A, YTHDF1, INO80, PLCD1, RAB33B, RFFL, TGOLN2, VCL, GIT1, YWHAE, TGFB1, CNST, NHSL1, HSCB, FAAP100,
KDM3A, POLR1H, CCT3, HYOU1, C19orf53, ST13, RFX5, NONO, SLC39A8, MARCHF7, KARS1, NECAP2, MRPS12, ALDH16A1, FMNL3, CCL14, DPY19L1, ABCC10, PTGES3, EMP3, AKAP4, CKAP2L, DUT, IGF2R, SLC38A5,
SLC25A32, WAC, AP1G1, PHB2, PIN1, CSRP3, CANX, TSC22D1, UBE2L6, KCTD9, DYNLRB1, RABGGTB, SDHAF2, DVL1, HSD17B4, UBTD2, DHX34, IFRD2, ST3GAL1, FXR1, UQCC2, ATP1A4, ARLN, SHMT2, DHX35,
FSTL1, UBFD1, MOV10, YIPF3, TBCB, ESRRA, HDAC1, DSCC1, PEG10, APP, ARID1A, TOP2B, SRSF11, NEK1, RBM33, PACS1, CADM1, BTF3L4, ANP32B, CCDC106, RIMOC1, FADS3, NPEPPS, NCS1, CTBS,
PIF1, MAPRE1, LSM1, RAB31, IFRD1, CGAS, NUP133, TMEM165, RBM8A, JUN, RPS25, COPB2, BRD2, EPHX1, JMJD6, EPHX2, SCAMP4, PDCD11, IL18, ARF3, IKBIP, SMG6, MAN2A2, DARS2, MAPKAPK2,
LIN7A, TCHH, RIPK4, SUGT1, VPS26A, ZCCHC9, RPA3, ACAP3, KLF4, WDR70, TRIO, SMPD1, CENPF, LIMCH1, TSEN54, TAF9B, DIS3, SMARCAL1, INTS11, MCM3AP, SEC61A1, HDAC3, ZBTB2, NECTIN1, GOLPH3,
SLC25A44, IGHM, RAP1B, DIAPH1, ARSA, PPIL3, ZNHIT1, FEZ2, UBN1, FKBP5, SRI, SUMO3, PGGT1B, FAF1, MPV17, ELOVL5, PTRH2, PSMC4, TAF4, HNRNPA0, MRPS6, HPS6, POP1, PRKAR1B, FOXP1,
MIOS, GABPA, AP4M1, GTF2A1, NUP107, ITPR1, AKR1A1, SERPINH1, CDH11, WASHC2C, SHPRH, NDUFA5, TMEM131, EPHA2, C1orf52, HK1, KCTD1, WBP4, PWP1, GMPPB, AP5S1, TSPAN13, RANBP2, PIK3R4, TACC3,
PFDN1, EPB41L2, HMOX1, YJU2
